negative regulation of vesicle fusion
Drosophila melanogaster, Gene Ontology annotations

Any process that stops, prevents, or reduces the frequency, rate or extent of vesicle fusion.

Identifier: GO:0031339
Synonyms: down regulation of vesicle fusion; down-regulation of vesicle fusion; downregulation of vesicle fusion
Parent terms: is a negative regulation of organelle organization; is a regulation of vesicle fusion; is a negative regulation of transport
Regulates: negatively regulates vesicle fusion
Child terms with annotated genes: negative regulation of synaptic vesicle fusion to presynaptic active zone membrane (1)
Aspect: biological process
Evidence codes: IMP mutant phenotype

Genes annotated directly (1):
- mv (mauve): involved in, IMP PMID:33725482

Further genes annotated to more specific terms (1):
GABA-B-R2
